# brainstem (part 4 of 5)

Organism: Mus musculus
Source: Alliance of Genome Resources curated wild-type expression
Aspect: anatomical structure

Genes expressed here, continued:
- Fam222b: (TS28, RNA in situ) PMID:16602821
- Numbl: (TS28, RNA in situ) PMID:16602821
- Hacl1: (TS28, RNA in situ) PMID:16602821
- Cacng6: (TS28, RNA in situ) PMID:16602821
- Epyc: (TS28, RNA in situ) PMID:16602821
- Ccdc163: (TS28, RNA in situ) PMID:16602821
- Cxadr: (TS27, northern) PMID:10814828; (TS28, northern) PMID:10814828
- Thrsp: (TS28, RNA in situ) PMID:16602821
- Sox10: (TS28, knock-in reporter) PMID:24194600
- Hcrtr1 (hypocretin (orexin) receptor 1): (TS28, RT-PCR)
- Ndst3: (TS28, RNA in situ) PMID:16602821
- Avpr2: (TS28, RNA in situ) PMID:16602821
- H2-Aa (histocompatibility 2, class II antigen A, alpha): (TS28, RNA in situ) PMID:16602821
- AI837181: (TS28, knock-in reporter) PMID:24194600
- Bmp3: (TS28, RNA in situ) PMID:16602821
- Mif: (TS28, RNA in situ) PMID:16602821
- Snhg1: (TS28, RNA in situ) PMID:16602821
- Rapgef1 (Rap guanine nucleotide exchange factor (GEF) 1): (TS28, knock-in reporter) PMID:24194600
- Uncx: (TS28, RNA in situ) PMID:16602821; (TS20, RNA in situ) PMID:9286595
- Nanos1: (TS28, RNA in situ) PMID:16602821
- Psmd5: (TS28, knock-in reporter) PMID:24194600
- Bltp1: (TS28, knock-in reporter) PMID:24194600
- Cdh6: (TS28, RNA in situ) PMID:16602821
- Sfxn5: (TS28, knock-in reporter) PMID:24194600
- Lrrc49: (TS28, knock-in reporter) PMID:24194600
- Tagln3 (transgelin 3): (TS28, RNA in situ) PMID:16602821
- Rgp1: (TS28, knock-in reporter) PMID:24194600
- Plagl1: (TS28, RNA in situ) PMID:16602821
- Casr: (TS28, RNA in situ) PMID:16602821
- Htr2b: (TS28, RNA in situ) PMID:16602821; (TS28, RT-PCR)
- Neurog2: (TS28, RNA in situ) PMID:16602821
- Kifc2: (TS28, western) PMID:9115736
- Hes3: (TS22, RNA in situ) PMID:9152013
- Epha10: (TS28, knock-in reporter) PMID:24194600
- Gtf2ird1 (general transcription factor II I repeat domain-containing 1): (TS28, knock-in reporter) PMID:17239664
- Gemin2: (TS28, RNA in situ) PMID:16602821
- Myc: (TS28, RNA in situ) PMID:16602821
- Elmo2: (TS28, RNA in situ) PMID:16602821
- Elavl3: (TS28, RNA in situ) PMID:16602821
- Adcy7: (TS28, RT-PCR)
- Ccr4: (TS28, RNA in situ) PMID:16602821
- Akap6 (A kinase anchor protein 6): (TS28, RNA in situ) PMID:16602821
- Enpp5: (TS28, RNA in situ) PMID:16602821; (TS28, knock-in reporter) PMID:24194600
- Casp12: (TS28, RT-PCR)
- Ralgapb: (TS28, RNA in situ) PMID:16602821
- Chst3: (TS28, RT-PCR); (TS28, knock-in reporter)
- BC031181: (TS28, RNA in situ) PMID:16602821
- Ehf: (TS28, RNA in situ) PMID:16602821
- Il6st: (TS28, knock-in reporter) PMID:24194600
- Kyat1 (kynurenine aminotransferase 1): (TS28, knock-in reporter) PMID:24194600
- Grk2: (TS28, RNA in situ) PMID:16602821
- Aup1: (TS28, RNA in situ) PMID:16602821
- Zfp322a: (TS28, RNA in situ) PMID:16602821
- Cbfa2t3: (TS28, RNA in situ) PMID:16602821
- Pitpnm1: (TS28, RNA in situ) PMID:16602821
- Thnsl1: (TS28, RNA in situ) PMID:16602821
- Unc5cl: (TS28, RNA in situ) PMID:16602821
- Crebzf: (TS28, RNA in situ) PMID:16602821
- A4galt: (TS28, knock-in reporter) PMID:24194600
- Tmtc3: (TS28, knock-in reporter) PMID:24194600
- Sorcs1: (TS22, RNA in situ) PMID:24715575
- Lrrn3 (leucine rich repeat protein 3, neuronal): (TS28, RNA in situ) PMID:16602821
- Ceacam16: (TS28, knock-in reporter) PMID:24194600
- Ptprs: (TS28, RNA in situ) PMID:16602821
- Foxk1: (TS28, RNA in situ) PMID:16602821
- Lss (lanosterol synthase): (TS28, knock-in reporter) PMID:24194600
- Cyp27a1: (TS28, RNA in situ) PMID:16602821
- Dlx5: (TS28, RT-PCR) PMID:15362572; (TS28, RNA in situ) PMID:16602821
- Dlg3: (TS28, RNA in situ) PMID:16602821
- Bloc1s2: (TS28, knock-in reporter) PMID:24194600
- Sorl1: (TS28, knock-in reporter) PMID:24194600
- Rbl2 (RB transcriptional corepressor like 2): (TS28, knock-in reporter) PMID:24194600
- Cacna2d2: (TS28, RNA in situ) PMID:16602821
- Zer1: (TS28, RNA in situ) PMID:16602821
- Septin3: (TS28, RNA in situ) PMID:16602821
- Trim3: (TS28, knock-in reporter) PMID:24194600
- Gabra4: (TS28, RT-PCR) PMID:10078620; (TS28, RT-PCR); 1 more
- Vamp2 (vesicle-associated membrane protein 2): (TS28, RNA in situ) PMID:16602821
- Lepr: (TS26, RT-PCR) PMID:10854577; (TS28, RNA in situ) PMID:16602821; 2 more
- Vangl1: (TS22, RNA in situ) PMID:16487141; (TS25, RNA in situ) PMID:16487141
- Top3a: (TS28, knock-in reporter) PMID:24194600
- Ptpro: (TS28, RT-PCR); (TS28, knock-in reporter)
- Plxna2: (TS22, RNA in situ) PMID:21440680
- Nckipsd: (TS28, RNA in situ) PMID:16602821
- Pcp4: (TS28, RNA in situ) PMID:16602821
- Smarca1: (TS28, RNA in situ) PMID:16602821
- Got1: (TS28, knock-in reporter) PMID:24194600
- Acot7: (TS28, RNA in situ) PMID:16602821
- Impa2: (TS28, western) PMID:23205734
- S1pr4: (TS28, RNA in situ) PMID:16602821; (TS28, RT-PCR)
- Ophn1 (oligophrenin 1): (TS28, RNA in situ) PMID:16602821
- Mtmr2: (TS28, RT-PCR); (TS28, knock-in reporter)
- Arpp21: (TS28, RNA in situ) PMID:16602821
- Luc7l3: (TS28, RNA in situ) PMID:16602821
- Gabra1: (TS26, western) PMID:19723784; (TS28, RNA in situ) PMID:16602821
- Rnf25: (TS28, knock-in reporter) PMID:24194600
- Glrb (glycine receptor, beta subunit): (TS26, western) PMID:18854036
- Krt19: (TS28, RNA in situ) PMID:16602821
- A2m: (TS28, RNA in situ) PMID:16602821
- Nkd2 (naked cuticle 2): (TS28, RNA in situ) PMID:16602821
- Adamts4: (TS28, knock-in reporter) PMID:24194600; (TS28, knock-in reporter); 1 more
- Col20a1: (TS28, RNA in situ) PMID:16602821
- Eif2b5: (TS28, RNA in situ) PMID:16602821
- Snx15: (TS28, knock-in reporter) PMID:24194600
- Neurod2 (neurogenic differentiation 2): (TS28, northern) PMID:8816493
- Fam193b: (TS28, RNA in situ) PMID:16602821
- Myo10: (TS28, RNA in situ) PMID:16602821
- Tnni1: (TS28, knock-in reporter) PMID:24194600
- Mrps25: (TS28, knock-in reporter) PMID:24194600
- Ankk1: (TS28, western) PMID:19853839
- Tfeb: (TS28, knock-in reporter) PMID:24194600
- Srsf1: (TS28, RNA in situ) PMID:16602821
- Prkg1 (protein kinase, cGMP-dependent, type I): (TS28, knock-in reporter) PMID:24194600
- Efcab6: (TS28, knock-in reporter) PMID:24194600
- Sema6d: (TS28, RNA in situ) PMID:16602821
- Fnta: (TS28, knock-in reporter) PMID:24194600
- Rtn4ip1: (TS28, knock-in reporter) PMID:24194600
- Ntaq1: (TS28, knock-in reporter) PMID:24194600
- Synrg: (TS28, knock-in reporter) PMID:24194600
- Cmklr1: (TS28, RNA in situ) PMID:16602821
- Gimap6: (TS28, knock-in reporter) PMID:24194600
- Sec63: (TS28, knock-in reporter) PMID:24194600
- Dag1: (TS24, immunohistochemistry) PMID:15351499
- Trip13: (TS28, knock-in reporter) PMID:24194600
- Tmco6 (transmembrane and coiled-coil domains 6): (TS28, knock-in reporter) PMID:24194600
- Eif3c: (TS28, RNA in situ) PMID:16602821
- Rnpepl1: (TS28, RNA in situ) PMID:16602821
- Ndfip2 (Nedd4 family interacting protein 2): (TS28, RNA in situ) PMID:16602821
- Adcy2: (TS28, RNA in situ) PMID:16602821
- Fkbp7: (TS28, RNA in situ) PMID:16602821
- Adcy1: (TS28, knock-in reporter) PMID:24194600
- Cdc45: (TS28, RT-PCR) PMID:14614146; (TS28, RNA in situ) PMID:16602821
- Creld2: (TS28, knock-in reporter) PMID:24194600
- Epha4: (TS28, RNA in situ) PMID:16602821
- Lrp12: (TS28, RNA in situ) PMID:16602821
- Skida1: (TS28, knock-in reporter) PMID:24194600
- Atp1a1: (TS28, western) PMID:26911348; (TS26, RNA in situ) PMID:12458206
- Gabrb2: (TS28, RNA in situ) PMID:16602821
- Ankib1: (TS28, knock-in reporter) PMID:24194600
- Ms4a1: (TS28, RNA in situ) PMID:16602821
- Fth1: (TS28, RNA in situ) PMID:16602821
- Xpo4: (TS28, RNA in situ) PMID:16602821
- Drd1: (TS28, RNA in situ) PMID:16602821
- Pcdh12: (TS28, RNA in situ) PMID:16602821
- Mbd4: (TS28, RNA in situ) PMID:16602821
- Atp5if1: (TS28, RNA in situ) PMID:16602821
- C1ql4: (TS28, RT-PCR) PMID:20525073
- Foxm1 (forkhead box M1): (TS28, RNA in situ) PMID:16602821
- Gpr156: (TS28, knock-in reporter) PMID:24194600
- Klhdc7a: (TS28, knock-in reporter) PMID:24194600
- Nxn: (TS28, knock-in reporter) PMID:24194600
- F2rl3: (TS28, RNA in situ) PMID:16602821
- Cdk17: (TS28, RNA in situ) PMID:16602821
- Emc8: (TS28, knock-in reporter) PMID:24194600
- Slc9a6: (TS28, RT-PCR); (TS28, knock-in reporter)
- Dock8: (TS28, RNA in situ) PMID:16602821
- Prkcb: (TS28, RNA in situ) PMID:16602821
- Trpm2: (TS22, RNA in situ) PMID:8026071; (TS27, northern) PMID:8026071
- Dlg4: (TS28, RNA in situ) PMID:16602821; (TS26, western) PMID:19723784
- Hoxc5: (TS28, RNA in situ) PMID:16602821
- Fgfr2: (TS28, RNA in situ) PMID:16602821; (TS22, RNA in situ) PMID:16123981
- Pcyt1b: (TS28, RNA in situ) PMID:16602821
- Trpm7: (TS28, knock-in reporter) PMID:24194600
- Celsr2: (TS28, RT-PCR); (TS28, knock-in reporter)
- Prnp: (TS28, RNA in situ) PMID:16602821
- Naa25: (TS28, western) PMID:22101279
- Limd2: (TS28, RNA in situ) PMID:16602821
- Nrp2: (TS28, RNA in situ) PMID:16602821
- Dab2 (disabled 2, mitogen-responsive phosphoprotein): (TS28, RNA in situ) PMID:16602821
- Mettl16: (TS28, knock-in reporter) PMID:24194600
- Hcrt: (TS28, RNA in situ) PMID:16602821
- Cited4: (TS28, knock-in reporter) PMID:24194600
- Trim9: (TS28, RNA in situ) PMID:16602821
- Dgcr8: (TS28, RNA in situ) PMID:16602821; (TS28, RT-PCR) PMID:14614146
- Gpr151 (G protein-coupled receptor 151): (TS28, knock-in reporter); (TS22, RNA in situ) PMID:15111018; 1 more
- Ctsd: (TS28, RNA in situ) PMID:16602821
- Sv2a (synaptic vesicle glycoprotein 2a): (TS22, immunohistochemistry) PMID:23937191; (TS26, western) PMID:19723784
- Golga7: (TS28, knock-in reporter) PMID:24194600
- Hrk: (TS26, RNA in situ) PMID:9555074
- Hes6: (TS28, RNA in situ) PMID:16602821
- Ess2: (TS28, RT-PCR) PMID:14614146; (TS28, RNA in situ) PMID:16602821
- Rbck1 (RanBP-type and C3HC4-type zinc finger containing 1): (TS28, RNA in situ) PMID:16602821
- Cyp4f16: (TS28, knock-in reporter) PMID:24194600
- Fgf1: (TS28, RNA in situ) PMID:16602821
- Pkd1l2: (TS28, knock-in reporter) PMID:24194600
- Cckbr: (TS28, RNA in situ) PMID:16602821
- Fos: (TS26, immunohistochemistry) PMID:33504846
- Gtpbp2: (TS28, knock-in reporter) PMID:24194600; (TS28, RNA in situ) PMID:16602821
- Crygb: (TS28, RNA in situ) PMID:16602821
- Maoa: (TS28, RNA in situ) PMID:16602821
- Sh3gl3: (TS28, RNA in situ) PMID:10816441
- Spag9: (TS28, RNA in situ) PMID:16602821
- Masp1: (TS28, knock-in reporter) PMID:24194600
- Cdkn2d: (TS28, RNA in situ) PMID:16602821
- Fbxw2: (TS28, RNA in situ) PMID:16602821
- Hdac3 (histone deacetylase 3): (TS28, RNA in situ) PMID:16602821
- Oosp2: (TS28, RNA in situ) PMID:16602821
- Arhgef11: (TS28, knock-in reporter) PMID:24194600
- Trit1: (TS28, knock-in reporter) PMID:24194600
- Rfx7: (TS28, knock-in reporter) PMID:24194600
- Wnt1: (TS28, RNA in situ) PMID:16602821
- Npy2r: (TS28, RNA in situ) PMID:16602821
- Atg4c (autophagy related 4C, cysteine peptidase): (TS28, RNA in situ) PMID:16602821
- Jam2: (TS28, knock-in reporter) PMID:24194600
- Cacng1: (TS28, RNA in situ) PMID:16602821
- Aplp1: (TS28, RNA in situ) PMID:16602821
- Vcan: (TS28, RNA in situ) PMID:16602821
- Gad1: (TS26, RNA in situ) PMID:22627282
- Stx3: (TS28, knock-in reporter) PMID:24194600; (TS28, RNA in situ) PMID:16602821
- Ddc: (TS28, RT-PCR) PMID:34239874
- Ube2m: (TS28, knock-in reporter) PMID:24194600
- Sox9: (TS28, RNA in situ) PMID:16602821; (TS28, western) PMID:24155239
- Cacna1c: (TS28, knock-in reporter); (TS28, RT-PCR)
- Otx2: (TS28, RNA in situ) PMID:16602821
- Ntrk3: (TS28, RNA in situ) PMID:16602821
- Ctso: (TS28, knock-in reporter) PMID:24194600
- Slc29a4: (TS28, immunohistochemistry) PMID:17408864
- Efna2: (TS28, RNA in situ) PMID:16602821
- Thap6: (TS28, RNA in situ) PMID:16602821
- Rint1: (TS28, knock-in reporter) PMID:24194600
- Foxd1: (TS28, RNA in situ) PMID:16602821
- Chmp4b: (TS28, western) PMID:25698751
- Grin3b: (TS28, knock-in reporter) PMID:24194600; (TS28, RNA in situ) PMID:16602821
- Capn7: (TS28, RT-PCR); (TS28, knock-in reporter)
- Zfp385a (zinc finger protein 385A): (TS28, RNA in situ) PMID:16602821
- Galnt5: (TS28, RNA in situ) PMID:16602821
- Tafa1: (TS28, knock-in reporter) PMID:24194600
- Slc13a3: (TS28, RNA in situ) PMID:16602821
- Spag4: (TS28, knock-in reporter) PMID:24194600
- Zfp758: (TS28, RNA in situ) PMID:16602821
- Nudt13: (TS28, knock-in reporter) PMID:24194600
- Pnoc: (TS28, RNA in situ) PMID:16602821
- Diras1: (TS28, RNA in situ) PMID:16602821
- Hipk4: (TS28, knock-in reporter) PMID:24194600
- Ccnd2: (TS28, RNA in situ) PMID:16602821
- Sgta: (TS28, knock-in reporter) PMID:24194600
- Manf: (TS28, RNA in situ) PMID:16602821
- Cib2: (TS28, knock-in reporter) PMID:24194600
- Lypla1: (TS28, knock-in reporter) PMID:24194600
- Ska2: (TS28, knock-in reporter) PMID:24194600
- Chd4: (TS28, knock-in reporter) PMID:24194600
- Zscan22: (TS28, RNA in situ) PMID:16602821
- Ca8: (TS28, immunohistochemistry) PMID:12531530; (TS28, RNA in situ) PMID:16602821
- Dusp8: (TS28, RNA in situ) PMID:16602821
- Grin2b: (TS28, RNA in situ) PMID:16602821; (TS25, RT-PCR) PMID:22565825; 1 more
- Hspb1 (heat shock protein family B (small) member 1): (TS28, knock-in reporter) PMID:24194600
- Pou4f1: (TS20, RNA in situ) PMID:16364898
- Rundc3a: (TS28, knock-in reporter) PMID:24194600
- Pdpk1: (TS28, RNA in situ) PMID:16602821
- Septin4 (septin 4): (TS28, RNA in situ) PMID:16602821
- Cmpk2: (TS28, knock-in reporter) PMID:24194600
- Srprb: (TS28, knock-in reporter) PMID:24194600
- Trpv3: (TS28, RNA in situ) PMID:16602821
- Apex1: (TS21, RNA in situ) PMID:7656403
- Zfp704 (zinc finger protein 704): (TS28, RNA in situ) PMID:16602821
- Adgra1: (TS28, knock-in reporter) PMID:24194600
- Gfap: (TS28, RNA in situ) PMID:16602821
- Trpv5: (TS28, RNA in situ) PMID:16602821
- Cp: (TS28, knock-in reporter) PMID:24194600; (TS28, RNA in situ) PMID:16602821
- Or1e21: (TS28, RNA in situ) PMID:16602821
- Calb2: (TS28, RNA in situ) PMID:16602821
- Bmp2 (bone morphogenetic protein 2): (TS28, RNA in situ) PMID:16602821
- Ckb: (TS28, RNA in situ) PMID:16602821
- Cdkn2a: (TS28, RNA in situ) PMID:16602821
- Rimkla: (TS28, RNA in situ) PMID:21454531; (TS28, northern) PMID:21454531
- Toe1: (TS28, knock-in reporter) PMID:24194600
- Dpysl2: (TS28, western) PMID:19652227; (TS28, RNA in situ) PMID:16602821
- Ca11: (TS28, immunohistochemistry) PMID:12531530
- Ncbp3: (TS28, knock-in reporter) PMID:24194600
- Otp (orthopedia homeobox): (TS28, knock-in reporter) PMID:24194600
- Sncb: (TS28, knock-in reporter) PMID:24194600; (TS28, RNA in situ) PMID:16602821
- Kctd13: (TS28, RNA in situ) PMID:16602821
- Glp1r: (TS26, RT-PCR) PMID:8156917; (TS28, knock-in reporter) PMID:24194600
- Cacna1g: (TS28, RNA in situ) PMID:16602821
- Edf1: (TS28, RNA in situ) PMID:16602821
- Borcs6: (TS28, knock-in reporter) PMID:24194600
- Mbd1: (TS28, RNA in situ) PMID:16602821
- Nr2c2: (TS28, knock-in reporter) PMID:24194600
- Cdc14a: (TS28, knock-in reporter) PMID:24194600
- Htr1a: (TS28, RNA in situ) PMID:16602821; (TS28, knock-in reporter) PMID:24194600
- Slc1a3: (TS28, knock-in reporter) PMID:24194600
- Hgs: (TS28, RNA in situ) PMID:15226823
- Aff2: (TS28, RNA in situ) PMID:16602821
- St14: (TS28, RT-PCR) PMID:20152175
- Fam89b: (TS24, northern) PMID:10512749
- Lhx3: (TS28, RNA in situ) PMID:16602821
- Adamts5: (TS28, knock-in reporter); (TS28, RT-PCR)
- Lrp10: (TS28, RNA in situ) PMID:16602821
- Rasl10b: (TS28, knock-in reporter) PMID:17984325
- Aldh6a1: (TS28, RNA in situ) PMID:16602821
- Chat (choline O-acetyltransferase): (TS28, RNA in situ) PMID:16602821
- Ackr3: (TS28, RNA in situ) PMID:16602821
- Camk2g: (TS28, RNA in situ) PMID:16602821
- Pcp2: (TS28, RNA in situ) PMID:16602821
- Plcxd2: (TS28, RNA in situ) PMID:16602821
- Inhbb: (TS28, knock-in reporter) PMID:24194600
- Ddx39a: (TS28, knock-in reporter) PMID:24194600
- Ackr4: (TS28, RNA in situ) PMID:16602821; (TS28, RT-PCR); 1 more
- Ypel1: (TS28, knock-in reporter) PMID:24194600
- Ppm1g: (TS28, knock-in reporter); (TS28, RT-PCR)
- Zdhhc8: (TS28, RT-PCR) PMID:14614146
- Sprr3: (TS28, knock-in reporter) PMID:24194600
- Ifnar1: (TS28, RNA in situ) PMID:16602821
- Eaf1: (TS28, knock-in reporter) PMID:24194600
- Abitram: (TS28, knock-in reporter) PMID:24194600
- Pon2: (TS28, knock-in reporter) PMID:24194600
- Naip5: (TS28, RNA in situ) PMID:16602821
- Mllt3: (TS28, knock-in reporter) PMID:24194600
- Elf2 (E74-like factor 2): (TS28, RNA in situ) PMID:16602821
- Kcnh5: (TS28, knock-in reporter); (TS28, RT-PCR); 1 more
- Arc: (TS28, RNA in situ) PMID:16602821
- Krtap3-3: (TS28, RNA in situ) PMID:16602821
- Kcnab2 (potassium voltage-gated channel, shaker-related subfamily, beta member 2): (TS28, RNA in situ) PMID:16602821
- Rims4: (TS28, RNA in situ) PMID:16602821
- Npnt: (TS22, RNA in situ) PMID:21440680
- Cacnb4: (TS25, RNA in situ) PMID:9530629; (TS22, RNA in situ) PMID:9530629
- Lrrc4: (TS28, RNA in situ) PMID:16602821
- Ppfia1: (TS28, western) PMID:21618221; (TS28, immunohistochemistry) PMID:21618221; 1 more
- Itsn2: (TS28, RNA in situ) PMID:16602821
- Notch1: (TS28, knock-in reporter) PMID:24194600
- Dhx29: (TS28, knock-in reporter) PMID:24194600
- Pold3: (TS28, RNA in situ) PMID:16602821
- Rnaset2b: (TS28, knock-in reporter) PMID:24194600
- Stx16: (TS28, knock-in reporter) PMID:24194600
- Cdh11: (TS28, RNA in situ) PMID:16602821
- Rab18: (TS28, RNA in situ) PMID:16602821
- Cdkn1c: (TS28, RNA in situ) PMID:16602821
- Tpcn1: (TS28, knock-in reporter) PMID:24194600; (TS28, RT-PCR) PMID:19557428
- Cyb5r3: (TS28, knock-in reporter) PMID:24194600
- Atp11a: (TS28, RNA in situ) PMID:16602821
- Rgs4: (TS28, RT-PCR); (TS28, knock-in reporter)
- Lamc1: (TS28, RNA in situ) PMID:16602821
- Cabp1: (TS28, knock-in reporter) PMID:24194600
- Foxp3: (TS28, RNA in situ) PMID:16602821
- Gpr22: (TS28, knock-in reporter) PMID:24194600
- Ghrhr: (TS28, knock-in reporter) PMID:24194600
- Ppp2r5b: (TS28, RNA in situ) PMID:15095873
- Pofut3: (TS28, RNA in situ) PMID:16602821
- Ncald: (TS28, knock-in reporter) PMID:24194600
- Ercc4: (TS28, RNA in situ) PMID:16602821
- Aco2: (TS28, RNA in situ) PMID:16602821
- Stk16: (TS28, knock-in reporter) PMID:24194600
- Zcchc12 (zinc finger, CCHC domain containing 12): (TS22, RNA in situ) PMID:18160706; (TS20, RNA in situ) PMID:18160706
- Agtr1a: (TS28, RNA in situ) PMID:16602821
- Grhl1: (TS28, RNA in situ) PMID:16602821
- Cacng7: (TS28, RNA in situ) PMID:16602821
- Setd6: (TS28, knock-in reporter) PMID:24194600
- Ank2: (TS28, RNA in situ) PMID:16602821
- Onecut1: (TS22, RNA in situ) PMID:21440680
- Calm1: (TS28, RNA in situ) PMID:16602821
- Pcgf1: (TS28, knock-in reporter) PMID:24194600
- En1: (TS28, RNA in situ) PMID:16602821
- Fgfr1: (TS28, RNA in situ) PMID:16602821; (TS24, RNA in situ) PMID:1315677; 1 more
- Tmem132a: (TS28, knock-in reporter) PMID:24194600
- Fzd10: (TS28, RT-PCR); (TS28, knock-in reporter)
- Abhd5: (TS28, RNA in situ) PMID:16602821
- Chrm2: (TS28, RNA in situ) PMID:16602821
- Pou3f4: (TS28, RNA in situ) PMID:16602821
- Ntm: (TS28, RNA in situ) PMID:16602821
- Kcnj6: (TS28, northern) PMID:9721208
- Erdr1y: (TS28, RNA in situ) PMID:16602821
- Itm2c: (TS28, RNA in situ) PMID:16602821
- Pyroxd1: (TS28, RNA in situ) PMID:16602821
- Hdac1: (TS28, RNA in situ) PMID:16602821
- H1f10: (TS28, knock-in reporter) PMID:24194600
- Atg12: (TS28, RNA in situ) PMID:16602821
- Dnajc5g: (TS28, knock-in reporter) PMID:24194600
- Zfp207: (TS28, knock-in reporter) PMID:24194600; (TS28, RNA in situ) PMID:16602821
- Adra2b (adrenergic receptor, alpha 2b): (TS28, RNA in situ) PMID:16602821
- Neto2: (TS28, RNA in situ) PMID:16602821
- Cbx3: (TS28, northern)
- Mepce: (TS28, knock-in reporter) PMID:24194600
- Pes1: (TS28, knock-in reporter) PMID:24194600
- Epb41l4a: (TS28, knock-in reporter) PMID:24194600
- Bcas2: (TS28, RNA in situ) PMID:16602821
- Sncg: (TS28, RNA in situ) PMID:16602821; (TS28, immunohistochemistry) PMID:14585981
- Rilpl2 (Rab interacting lysosomal protein-like 2): (TS28, knock-in reporter) PMID:24194600
- Camk2b: (TS28, RNA in situ) PMID:16602821
- Adcy4 (adenylate cyclase 4): (TS28, RT-PCR); (TS28, knock-in reporter)
- Ap3s2 (adaptor-related protein complex 3, sigma 2 subunit): (TS28, knock-in reporter) PMID:24194600
- Bbs4: (TS28, knock-in reporter) PMID:24194600; (TS28, RNA in situ) PMID:16602821
- Colgalt2: (TS28, RNA in situ) PMID:16602821
- Prodh: (TS28, RNA in situ) PMID:16602821; (TS28, RT-PCR) PMID:14614146
- Ccnd3: (TS28, RNA in situ) PMID:16602821
- Thoc2l: (TS28, RNA in situ) PMID:16602821
- Caml: (TS28, RNA in situ) PMID:16602821
- Plxnc1: (TS28, RNA in situ) PMID:16602821
- Ebf1: (TS22, RNA in situ) PMID:12917357
- Dok7: (TS28, knock-in reporter) PMID:24194600
- Tnc: (TS28, RNA in situ) PMID:16602821
- Kdm8: (TS28, knock-in reporter) PMID:24194600
- Sparc: (TS28, RNA in situ) PMID:18366138; (TS28, immunohistochemistry) PMID:18366138; 1 more
- Ddr1: (TS28, RNA in situ) PMID:16602821
- Snap91: (TS28, RNA in situ) PMID:16602821
- Nexmif (neurite extension and migration factor): (TS25, RNA in situ) PMID:22531377; (TS20, RNA in situ) PMID:22531377; 2 more
- Cwc27: (TS28, knock-in reporter) PMID:24194600
- Pitpnc1: (TS28, RNA in situ) PMID:16602821
- Ptch1: (TS28, RNA in situ) PMID:16602821
- Gna12: (TS28, RNA in situ) PMID:16602821
- Brdt: (TS28, RNA in situ) PMID:16602821
- Atic: (TS28, RNA in situ) PMID:16602821
- Chrnb4: (TS28, RNA in situ) PMID:16602821
- Gaa: (TS28, RNA in situ) PMID:16602821; (TS28, RNA in situ) PMID:10233847
- Foxd3: (TS28, RNA in situ) PMID:16602821
- Sall2: (TS28, RNA in situ) PMID:16602821
- Rrp8: (TS28, RNA in situ) PMID:16602821; (TS28, knock-in reporter) PMID:24194600
- Chpt1: (TS28, knock-in reporter) PMID:24194600
- Epb41l1: (TS28, knock-in reporter) PMID:24194600
- Trib2: (TS28, RNA in situ) PMID:16602821; (TS28, knock-in reporter) PMID:24194600
- Shroom4: (TS28, RT-PCR) PMID:16249884
- Aldoa: (TS28, knock-in reporter) PMID:24194600
- Pabir2: (TS28, RNA in situ) PMID:16602821
- Eef1e1: (TS28, RNA in situ) PMID:16602821
- Zfpl1: (TS28, knock-in reporter) PMID:24194600
- Tmem161b: (TS28, knock-in reporter) PMID:24194600
- Etv5: (TS28, RNA in situ) PMID:16602821
- Rab5a: (TS28, knock-in reporter) PMID:24194600
- Fkbp2: (TS28, RNA in situ) PMID:16602821
- Ginm1 (glycoprotein integral membrane 1): (TS28, knock-in reporter) PMID:24194600
- Top2b: (TS28, RNA in situ) PMID:16602821
- Zscan21: (TS28, knock-in reporter) PMID:24194600
- Ctsh: (TS28, knock-in reporter) PMID:24194600
- Ybx3: (TS20, immunohistochemistry) PMID:16954378
- Washc3: (TS28, RNA in situ) PMID:16602821
- Tube1: (TS28, RNA in situ) PMID:16602821
- Dock10: (TS28, RNA in situ) PMID:16602821
- Tmprss13: (TS28, knock-in reporter)
- Ctnnbip1: (TS28, knock-in reporter) PMID:24194600
- Aqp4: (TS27, RNA in situ) PMID:36769371; (TS24, RNA in situ) PMID:36769371
- Or2y7: (TS28, RNA in situ) PMID:16602821
- Thbs4: (TS28, RT-PCR); (TS28, knock-in reporter)
- Ints12: (TS28, knock-in reporter) PMID:24194600
- Caln1: (TS28, RNA in situ) PMID:16602821
- Prune1: (TS28, RNA in situ) PMID:16602821
- Grm1: (TS28, knock-in reporter); (TS28, RNA in situ) PMID:16602821; 1 more
- Rora: (TS28, RNA in situ) PMID:9220474; (TS28, RNA in situ) PMID:16602821
- Dnajb3: (TS28, knock-in reporter) PMID:24194600
- Myo7a: (TS28, RNA in situ) PMID:16602821
- Sdhaf1: (TS28, knock-in reporter) PMID:24194600
- Dmtf1 (cyclin D binding myb like transcription factor 1): (TS28, RNA in situ) PMID:16602821
- Srd5a3: (TS28, knock-in reporter) PMID:24194600
- Cbln4: (TS28, RT-PCR) PMID:16930405; (TS28, RNA in situ) PMID:16602821
- Baalc: (TS28, RNA in situ) PMID:16602821
- Arhgap35: (TS28, western) PMID:11044403
- Cdk5rap2: (TS28, RNA in situ) PMID:16602821
- Etv6: (TS28, RNA in situ) PMID:16602821
- Prox1: (TS28, RNA in situ) PMID:16602821
- Arhgap33: (TS28, knock-in reporter) PMID:24194600
- Gpc1: (TS21, immunohistochemistry) PMID:9438425
- Ccnt1: (TS28, RNA in situ) PMID:16602821
- Trpc4: (TS22, RNA in situ) PMID:17345099
- Prss8: (TS28, RT-PCR) PMID:20152175
- Jph4: (TS28, RNA in situ) PMID:16602821
- Slc23a2: (TS23, immunohistochemistry) PMID:27596508; (TS28, RNA in situ) PMID:16602821
- Sell: (TS28, knock-in reporter) PMID:24194600
- Hexb: (TS28, northern) PMID:7918686; (TS28, knock-in reporter) PMID:24194600
- Cdk4: (TS28, RNA in situ) PMID:16602821
- Ipo8: (TS28, knock-in reporter) PMID:24194600; (TS28, RNA in situ) PMID:16602821
- Zic4 (zinc finger protein of the cerebellum 4): (TS28, RNA in situ) PMID:16602821
- Serpinf1: (TS28, RNA in situ) PMID:16602821
- Ylpm1: (TS28, knock-in reporter) PMID:24194600
- Ccn3: (TS28, RNA in situ) PMID:16602821
- Afg2a (AFG2 AAA ATPase homolog A): (TS28, knock-in reporter) PMID:24194600
- Mapkapk2: (TS28, RT-PCR); (TS28, knock-in reporter)
- Bclaf3: (TS28, RNA in situ) PMID:16602821
- Erap1: (TS28, RT-PCR); (TS28, knock-in reporter)
- Bbs1: (TS28, RNA in situ) PMID:16602821
- Axl: (TS28, RT-PCR); (TS28, RNA in situ) PMID:16602821; 1 more
- Spi1: (TS28, knock-in reporter) PMID:24194600
- Mthfd2l: (TS28, knock-in reporter) PMID:24194600
- Tnfsf10: (TS28, RNA in situ) PMID:16602821
- Cep295nl: (TS28, RT-PCR) PMID:16985004
- Wnt5b: (TS28, RNA in situ) PMID:16602821
- Arrb1: (TS28, knock-in reporter) PMID:24194600
- Glud1: (TS28, RNA in situ) PMID:16602821
- Pfdn6 (prefoldin subunit 6): (TS28, knock-in reporter) PMID:24194600
- Daam1: (TS28, knock-in reporter) PMID:24194600
- Khk: (TS28, RNA in situ) PMID:16602821
- Hmbs: (TS28, knock-in reporter) PMID:24194600
- Ttc28: (TS28, RNA in situ) PMID:16602821
- Alk: (TS28, western) PMID:24811761; (TS23, RNA in situ) PMID:24811761; 1 more
- Ppp1r35: (TS28, knock-in reporter) PMID:24194600
- Abca1 (ATP-binding cassette, sub-family A member 1): (TS28, knock-in reporter) PMID:24194600
- Htr3a: (TS28, RNA in situ) PMID:16602821
- Rps25: (TS28, RNA in situ) PMID:16602821
- Acsbg1: (TS28, RNA in situ) PMID:16602821
- Slc22a6: (TS28, RT-PCR)
- Stradb: (TS28, RNA in situ) PMID:16602821
- Naa20: (TS28, western) PMID:22101279
- Parp9: (TS28, RNA in situ) PMID:16602821
- Sox17: (TS28, RNA in situ) PMID:16602821
- Pskh1 (protein serine kinase H1): (TS28, knock-in reporter) PMID:24194600
- Ctsk: (TS28, RNA in situ) PMID:16602821
- Nr1d1: (TS28, knock-in reporter) PMID:24194600
- Kif5a: (TS28, RNA in situ) PMID:16602821
- Meis1: (TS28, RNA in situ) PMID:16602821
- Dap3: (TS28, RNA in situ) PMID:16602821
- Scarb1: (TS28, knock-in reporter) PMID:24194600
- Fmr1: (TS28, RNA in situ) PMID:16602821
- Cbx5: (TS28, RNA in situ) PMID:16602821
- Eif2b1: (TS28, RNA in situ) PMID:16602821
- Cxcr4: (TS28, RNA in situ) PMID:16602821
- Mrpl51: (TS28, knock-in reporter) PMID:24194600
- Mapk10: (TS28, RNA in situ) PMID:8717339; (TS28, RNA in situ) PMID:16602821
- Cst3: (TS28, RNA in situ) PMID:16602821
- Elmo3: (TS28, RNA in situ) PMID:16602821
- Kras: (TS27, RT-PCR) PMID:9362444; (TS26, RT-PCR) PMID:9362444; 1 more
- Elmod2: (TS28, knock-in reporter) PMID:24194600
- Dgcr6: (TS28, RT-PCR) PMID:14614146; (TS28, RNA in situ) PMID:16602821
- Myorg: (TS28, knock-in reporter) PMID:24194600
- Pign: (TS28, RNA in situ) PMID:16602821
- Mmp17 (matrix metallopeptidase 17): (TS28, RT-PCR); (TS28, knock-in reporter)
- Pmepa1: (TS28, knock-in reporter) PMID:24194600
- C1ql1: (TS28, RNA in situ) PMID:20525073; (TS28, RT-PCR) PMID:20525073
- Frmd4b: (TS28, knock-in reporter) PMID:24194600
- Slco1c1: (TS28, RNA in situ) PMID:16602821
- Parp8: (TS28, knock-in reporter) PMID:24194600
- Vps4a: (TS28, knock-in reporter) PMID:24194600
- Bnip3: (TS28, RNA in situ) PMID:16602821
- Cacng4: (TS28, RT-PCR); (TS28, knock-in reporter)
- Gata6: (TS28, RNA in situ) PMID:16602821
- Mast2: (TS28, RNA in situ) PMID:16602821
- Nme6: (TS28, knock-in reporter) PMID:24194600
- Rexo2: (TS28, knock-in reporter) PMID:24194600
- Lrrtm4: (TS28, RNA in situ) PMID:12676565; (TS28, RT-PCR) PMID:26776509
- Rptor (regulatory associated protein of MTOR, complex 1): (TS28, RNA in situ) PMID:16602821

Identifier: EMAPA:32678
Parent terms: part of brain
Child terms with annotated genes: brainstem nucleus (408); brainstem reticular formation (35); brainstem white matter (13)
